Organism: Caenorhabditis elegans
Source: Gene Ontology annotations
Aspect: cellular component
Evidence codes: IBA biological aspect of ancestor

Genes annotated directly (1):
- npp-10: part of, IBA

GO term: nuclear pore cytoplasmic filaments
Filamentous extensions on cytoplasmic face of the nuclear pore complex (NPC). In S. cerevisiae, Nup159p, Nup82p, and Nup42p contribute to the cytoplasmic filaments. In vertebrates, Nup358 is a major component.
Identifier: GO:0044614
Synonyms: cytoplasmic fibers of the NPC; cytoplasmic fibers of the nuclear pore complex
Parent terms: is a nuclear protein-containing complex; part of nuclear pore
